Organism: Drosophila melanogaster
Source: Gene Ontology annotations
Aspect: biological process
Evidence codes: IMP mutant phenotype

Genes annotated directly (2):
- PGRP-SA: involved in, IMP PMID:17024181
- POSH (Plenty of SH3s): involved in, IMP PMID:16179944

Further genes annotated to more specific terms (3):
PGRP-SD, Vps16B, Vps33B

GO term: response to peptidoglycan
Any process that results in a change in state or activity of an organism (in terms of movement, secretion, enzyme production, gene expression, etc.) as a result of a peptidoglycan stimulus. Peptidoglycan is a bacterial cell wall macromolecule.
Identifier: GO:0032494
Parent terms: is a response to molecule of bacterial origin; is a response to nitrogen compound; is a response to oxygen-containing compound
Child terms with annotated genes: detection of peptidoglycan (1); cellular response to peptidoglycan (2)
